Organism: Homo sapiens
Source: ChEA3 tissue library, adipose
Content: genes co-expressed with the factor in samples of this tissue

Co-expressed genes (300):
ITGA2B, ZNF226, DNM1P46, RPL6P27, ACTR5, ZNF202, MROH8, ZNF653, CGAS, TTC13, RANBP10, ZSCAN21, POLB, RAG1, KCTD6, SLC9B2, MUTYH, OTOGL, WDR59, PAQR5, SNHG33, FAM229B, TMC1, RP11-889L3.1, RP5-837J1.1,
RP11-288G3.3, ENPP7P9, ABHD17AP4, AC012512.1, GLRX3P2, TOX4P1, CTC-329H14.1, SHLD2P2, RP11-608O8.2, RP11-134E15.2, RP11-490H24.5, KRT8P15, TCAP, MOV10L1, CATSPERH, CALM2P2, TSSK6, PPBP, RSU1P1, UBE2HP1, TXNDC16, TRAPPC8, NXF3, CTR9, RBBP4P1,
BCS1L, L3MBTL3, CDKN2AIP, SP6, RP11-468E2.2, TMEM216, DNAJB5P1, HMGN5, RP11-212P7.1, RP11-411B6.6, WFDC11, AC004980.7, ZNF77, LSM5, TRIP4, CTSV, MED23, RAC1P2, UBE2Q2P16, SPATA31C1, HOXA1, ZNF14, AIMP1, ZNF689, BHLHE22,
GAPDHP2, ZKSCAN4, ZSCAN12P1, FTLP3, RAB29, KB-67B5.12, KCNIP4, RPL3P8, RP11-832N8.1, RPL7AP64, PARP4P2, NSUN6, SERINC4, EIF3LP2, AL353662.1, ING1, UTS2, GAPDHP33, RP11-196I18.3, C2orf42, EEF1AKMT1, PDZK1IP1, ESYT3, EPHA1, CSTL1,
VENTXP4, NT5C3A, SUDS3, RP11-110J1.2, C10orf95, GRK4, CEP295, SERPINE3, CLK3, CTU2, MACO1, BTBD10, BLOC1S5, FUBP3, ADRA2B, L3MBTL4, FAM86EP, NLRP12, TESK2, TRA2A, RWDD2A, CST7, ALDH8A1, DNAAF10, GBA1LP,
SIGLEC7, PARP11, DGLUCY, BSN, C17orf107, FGF9, R3HCC1L, C8orf44, ZNF234, RP11-124D2.7, CPOX, IL12RB1, PLAG1, RP11-69H7.2, FAM86B3P, CCN3, ZFYVE21, STAMBP, FKBP9P1, ZNG1B, GALNT11, SLC25A32, HERPUD2, ASGR1, DNAJB6,
ZNF432, GPATCH3, LUZP2, TAF11, RINT1, PACSIN2, PQBP1, ZCCHC4, MEPCE, MIEF2, TSNARE1, TRPC1, SETP5, TINF2, NDC80, DUSP28, PELI1, ZNF85, CTD-3092A11.1, FAM220A, COPS2, GCNT2, CLBA1, VBP1, RP11-111M22.2,
HEMGN, NDUFC2-KCTD14, COQ7, YBX3, GATA2, SELENOK, PDCL3, THYN1, SPART, RPA3, ZNF324, SUPT16HP1, NPIPA7, METTL2B, ELP4, ZNF391, LRRFIP2, ZNF277, GTF2H5, RPL19P14, H2AC25, HES4, PLA2G4E, ZNF833P, CDC5L,
LYLDT1, PTPRT, FRMPD1, DNAJC17, MANSC1, STXBP3, TRPC3, GID4, SRRD, KLC3, RP11-804M7.1, TTC4, UIMC1, MITD1, SIRPB2, EPX, SUV39H2, RFLNB, RALGPS1, SPDYE6, NT5C3AP1, AC002985.3, RNF183, ZC2HC1A, CTD-2026G22.1,
RP3-369A17.6, RP5-874C20.8, RBM11, WFDC9, C6orf118, RP11-169K16.8, SPEM1, CH17-385C13.2, ZNF740, MAEL, MTA3, NSMCE3, TRAPPC2, CENPI, MPO, MAT2B, TCN1, PYDC1, DHX40P1, TSKS, SLC35D4, RP11-1365D11.1, RANBP1, ARPC4-TTLL3, SNAPC2,
OTUD3, KLHL27, UTP14A, ZNF551, PEX11B, PIWIL4, CHRNB2, PSME1, CHD7, RPS16, NAPB, CANX, VASP, FCN3, ANP32B, KRT17P5, HSD3BP5, YWHABP2, APOBEC3H, MROH2B, RPL28, VRK2, CATSPER3, EXOC6, ZIM2,
SPPL2B, AMIGO1, DIMT1, C17orf58, MAGOH, EIF1, PRRG2, DDI2, HDDC2, FZD3, DGCR5, GABRD, ZNF845, ANKAR, TRMT44, VWA2, ARHGAP18, RPL4, HNRNPLL, BCL2L11, TOR1AIP1, CHURC1-FNTB, RHOC, CRTC3, KIF17

Transcription factor: HOXD8 (homeobox D8)
